Organism: Homo sapiens
Source: GenCC gene-disease validity submissions

Genes (1):
- POU4F1 (POU class 4 homeobox 1): strong (autosomal dominant, Labcorp Genetics (formerly Invitae)) PMID:33783914; strong (autosomal dominant, G2P) PMID:33783914; strong (autosomal dominant, PanelApp Australia) PMID:8876243 PMID:33783914

Disease: ataxia, intention tremor, and hypotonia syndrome, childhood-onset
Identifier: MONDO:0859158
